Organism: Homo sapiens
Source: Harmonizome dataset COMPARTMENTS Text-mining Protein Localization Evidence Scores
Set type: cellular component
Association: protein-cellular component associations from automated text-mining of biomedical literature
Measurement: association by text-mining

Genes (10):
ATG12 ATG10 ATG5 NBR1 ATG3 ATG7 OPTN CALCOCO2 GABARAP SQSTM1

Set: atg12-atg5-atg16 complex
A protein complex required for the expansion of the autophagosomal membrane. In budding yeast, this complex consists of Atg12p, Atg5p and Atg16p. (Gene Ontology, GO_0034274)
